# response to risperidone

Organism: Rattus norvegicus
Source: Gene Ontology annotations
Aspect: biological process
Evidence codes: IEP expression pattern

Any process that results in a change in state or activity of a cell or an organism (in terms of movement, secretion, enzyme production, gene expression, etc.) as a result of a risperidone stimulus.

Genes annotated directly (2):
- Arhgdia (Rho GDP dissociation inhibitor alpha): involved in, IEP PMID:22960606
- Comt (catechol-O-methyltransferase): involved in, IEP PMID:15964593

Identifier: GO:0097336
Parent terms: is a response to nitrogen compound; is a response to oxygen-containing compound
